Ifit3b
Mus musculus, miEAA, miRTarBase mature

microRNAs (6):
- mmu-miR-466f-3p
- mmu-miR-377-3p
- mmu-miR-342-3p
- mmu-miR-466i-3p
- mmu-miR-362-3p
- mmu-miR-329-3p
